Organism: Xenopus laevis
Source: Alliance of Genome Resources disease annotations
Evidence codes: IEA electronic annotation

Associated genes (2):
- gh1.L (growth hormone 1 L homeolog): implicated via orthology, IEA based on GH1 (Hsa)
- gh1.S (growth hormone 1 S homeolog): implicated via orthology, IEA based on GH1 (Hsa)

Disease: isolated growth hormone deficiency type IB
An isolated growth hormone deficiency characterized by autosomal recessive inheritance of low but detectable levels of GH, short stature, significantly retarded bone age, and a positive response and immunologic tolerance to growth hormone therapy that has material basis in mutation in the GH1 or GHRHR genes on chromosomes 17q23.3 and 7p14.3, respectively.
Identifier: DOID:0060874
Synonyms: congenital IGHD type IB; congenital isolated GH deficiency type IB; congenital isolated growth hormone deficiency type IB; dwarfism of Sindh; GHRHR-RELATED CONDITION; GHRHR-RELATED DISORDERS
Parent terms: is a isolated growth hormone deficiency; is a pituitary gland disease
